Organism: Homo sapiens
Source: Harmonizome dataset HuGE Navigator Gene-Phenotype Associations
Set type: phenotype
Association: gene-phenotype associations by automated GWAS curation
Measurement: genetic association by text-mining

Genes (173):
HLA-G CD28 PTGS2 TLR9 HNMT GSTP1 CCR5 IL5 CSF2 IL6R PTGDR IL3 IL1A SPINK5 CHIA STAT6 LTC4S TLR2 ARG1 IL4R ESR1 RIOX2 AICDA FCGR1A IL21
IL12A HAVCR2 TAP2 GSTM1 HPGDS ORMDL3 MTHFR IL15 NGF ITGB3 VCAM1 TLR10 CHIT1 MAP3K5 CTLA4 IFNG CDH26 IL4 NOD2 MMP9 IL1B RORA NAT2 IL1RN TLR6
ACE IL33R ARG2 MPO PTPN22 EDN1 IL12B CYSLTR1 NGFR SLC22A4 LACTB MUC7 DPP10 MOK CCR3 HLA-DQB1 EDNRA NOS3 C3AR1 CFTR FADS1 FLG FGFR1 ALOX5 MIF
STAT1 TBX21 FLT1 FGFR4 ADAMTSL1 HLX TBXA2R CXCL8 SLC22A5 NOS2 CD14 CHRM3 ADAM23 ICOS IFNGR2 TLR1 CYFIP2 TGFB1 HLA-C HAVCR1 BDNF C5 ADH5 IL18 PLAU
ITK RAD50 GSDMB GSDMA IL13 FCER1G NOD1 NPSR1 TNF NTRK2 IRF1 CSF2RB SCGB1A1 TLR4 IL13RA1 IL12RB2 CX3CL1 CCL11 IRF2 HRH3 SLC11A1 TGFBR3 GATA3 HLA-DQA1 CHI3L1
CCL5 NOS1 FGFR2 SERPINA3 FYN CCR2 ELP1 FOXP3 PLA2G7 CCL2 ADH1B C3 IL2 IL2RA ADRB2 HLA-DRB1 COL6A5 MAP3K1 ADAM33 DEFB1 CXCL12 IL10 HLA-DRA CYSLTR2 CRHR1
KDR IL12RB1 SERPINE1 IL6 TSLP CCL24 IL5RA LTA MS4A2 SELP TAP1 ADH1C FCER1A PHF11 NRIP2 PTGDR2 PKDCC SELENOS SCGB3A2 VDR GSTT1 IFNGR1 COL18A1

Gene list: Hypersensitivity, Immediate
